Organism: Mus musculus
Source: miEAA, NPInter mature

microRNAs (44):
mmu-miR-669j mmu-miR-470-3p mmu-miR-669i mmu-miR-384-3p mmu-miR-467d-3p mmu-miR-295-3p mmu-miR-290a-3p mmu-miR-101a-3p mmu-miR-302a-3p mmu-miR-193b-3p mmu-miR-669f-3p mmu-miR-26a-5p mmu-miR-669m-3p mmu-miR-669h-3p mmu-miR-193a-3p mmu-miR-361-5p mmu-miR-675-3p mmu-miR-448-3p mmu-miR-467b-3p mmu-miR-467a-3p mmu-miR-27b-3p mmu-miR-148a-3p mmu-miR-30a-3p mmu-miR-467e-3p mmu-miR-669k-3p
mmu-miR-337-3p mmu-miR-27a-3p mmu-miR-1949 mmu-miR-26b-3p mmu-miR-293-3p mmu-miR-494-3p mmu-miR-216a-5p mmu-miR-466g mmu-miR-30c-2-3p mmu-miR-1905 mmu-miR-153-3p mmu-miR-467f mmu-miR-30b-3p mmu-miR-292a-3p mmu-miR-294-3p mmu-miR-128-3p mmu-miR-30d-5p mmu-miR-30e-3p mmu-miR-223-3p

microRNA set: Nrip1
